# PRDM6 (PR/SET domain 6)

Organism: Homo sapiens
Source: ChEA3 tissue library, muscle
Content: genes co-expressed with the factor in samples of this tissue

Co-expressed genes (300):
LSAMP, ROR2, BMP4, ADGRA2, SRC, GUCY1B1, FOXF1, FGFR1, TMEM200B, PTK7, GLI3, CACNB3, TMEM98, FOXF2, PERP, TCF21, TMEM35A, EMILIN1, HSD17B14, STON1, FZD2, PCDHGB7, GPSM1, EHBP1, NFATC4,
GPR161, NTN1, MEIS3, MAPK10, MRGPRF, FAM107B, CDC14B, CLDN23, PLEKHO2, NKX6-1, PLXNB1, PIANP, OPRL1, USP44, NR2F1, PRSS12, TBX2, TRIOBP, CDIPT, MYO1D, RSPO1, CAMK2N1, CLIP3, KCND1, PCSK2,
QSOX1, ADGRD1, F2RL2, ADAM33, TWSG1, ATP8B2, LRRC18, NPM2, ADM, LTBP4, SSH3, CTTNBP2, SDK1, WLS, NUMBL, GDF10, OSBPL5, RECK, EPHB6, FNDC11, TNRC18, FAM86GP, SEPTIN8, RP5-1024G6.9, KANK2,
SLIT3, MMP2, PURG, AKAP12, KIRREL1, CTSK, FMOD, IGF1R, FOXQ1, DVL2, TPST1, RBM15B, GPNMB, ADAMTS8, CNN2, SPON2, MEIS3P2, ADH5, HHIPL1, MFAP4, CCDC102A, STAT6, HR, SOCS1, GLMP,
SPPL3, PCDH18, SAMD4B, MEIS3P1, MAPK7, RBPMS, NYNRIN, C14orf132, SPMAP2L, UNC119B, PNMA6A, EVA1B, PALM, SGSH, KCNA3, OSR2, NCAM2, DENND2A, TMEM51, RP11-579D7.8, MXRA8, CNNM1, BBS1, ITM2C, BASP1,
IGSF10, TWIST2, NRSN2, CES1, EGLN2, PGAP6, PGM5P4, PIK3R2, CD81, GRK5, VAT1, C1S, ZFP36L2, ANKRD53, CRYGN, ABR, DMKN, PBX3, GOLPH3, ARHGAP1, PTPN13, NID2, CORO1B, S1PR2, MAP3K12,
MTCL1, DGCR2, IRAG1, IFT140, FGFR2, SH3BP4, LLGL1, BDKRB2, PRKG2, HAPLN4, MGAT4B, TBX4, PIP5K1C, TIMP2, CPE, SH3PXD2B, SLC35D2, GTF2IP4, HS1BP3, SYNGAP1, EEIG1, PODN, SEMA5A, TOX, MEIS1,
SLC67A1-AS, SNX33, TRIP6, SCARF2, ITPKC, IP6K1, SSBP3, WFS1, LTBP1, GRN, EXT1, LRRN4CL, ARHGEF5, LAYN, TBC1D2B, PLXNC1, ARHGAP23, PLPP3, RARRES1, ANKDD1A, RAB3IL1, CAPN5, CDC42EP4, F2R, PLXNB2,
RTL5, NHSL3, C1R, MARVELD1, F7, CHRM2, PRTFDC1, MAN2B1, APP, SERPING1, PNMA8B, RP11-18O15.1, MID1, ITIH5, PPP1R12C, PACS1, EPS8L2, SHISA5, FBXO17, CADPS2, ABL1, TRAF7, PRELP, KCNB2, SCARA3,
CLCA2, WWC3, NADK, NBL1, CPT1C, CLIC6, EHMT2, PHF13, FGD1, SLC27A3, ZNF503, EFNB2, SLC37A3, PSD, PTPN9, LLNLR-271C9.1, HABP4, EPHB4, SPMIP4, ARHGEF17, RETREG2, SMIM1, HPS1, VSTM5, NLGN2,
CBX6, COLEC12, LUM, APLP2, MTCH1, TTYH3, MROH6, GNA12, SVEP1, SLC2A10, SCAMP4, GRIK4, TCEAL2, SHC3, CDC42EP5, LDB1, KCTD10, ATN1, PTPRA, CHST14, FIBIN, PCGF2, ZMIZ1, SALL2, IRX2-DT,
GREM1, TMEM240, MTX1LP, METRNL, PCOLCE, LPIN2, SLC25A6, APC2, CDH11, PGRMC1, CERS4, NDN, PCDHGA10, CTBP2, EPAS1, AMDHD2, MPZL1, B3GALT4, AP5Z1, PRRX2, TBC1D5, MOXD1, TRERF1, TYRO3, PLD3
